# transmembrane-ephrin receptor activity

Organism: Macaca mulatta
Source: Gene Ontology annotations
Aspect: molecular function
Evidence codes: IBA biological aspect of ancestor; IEA electronic annotation

Combining with a transmembrane ephrin to initiate a change in cell activity.

Genes annotated directly (1):
- EPHA1 (EPH receptor A1): enables, IEA

Genes annotated directly: enables, IBA; IEA (4):
EPHA10 EPHA4 EPHB1 EPHB2

Genes annotated directly: enables, IBA (6):
- EPHA7 (EPH receptor A7)
- EPHB6 (EPH receptor B6)
- EPHA3 (EPH receptor A3)
- EPHA5 (EPH receptor A5)
- EPHB3 (EPH receptor B3)
- EPHA6 (EPH receptor A6)

Identifier: GO:0005005
Synonyms: transmembrane-Eph receptor activity
Parent terms: is a ephrin receptor activity
